Organism: Homo sapiens
Source: Harmonizome dataset HPO Gene-Disease Associations
Set type: phenotype
Association: gene-phenotype associations by mapping disease genes to disease phenotypes
Measurement: association by data aggregation

Genes (72):
ABCC9, ACAN, ACP5, ADA, ADAMTSL2, AGA, ALPL, ATP7A, B3GALT6, BMP1, CANT1, CCN6, COL10A1, COL11A1, COL11A2, COL1A1, COL1A2, COL2A1, COL9A1, COL9A2, COL9A3, COMP, DDR2, DYM, EIF2AK3,
FAM111A, FBN1, FGFR1, FGFR3, FKBP10, FLNA, FLNB, FUCA1, GALNS, GLB1, GORAB, GPX4, GUSB, HDAC6, HSPG2, IDH1, IDH2, IFITM5, INPPL1, KCNJ8, KIF22, LBR, LFNG, LRP5, MATN3,
MBTPS2, MMP13, OCRL, P3H1, PAPSS2, PCYT1A, PLOD2, PLOD3, PTH1R, PYCR1, RAB33B, RMRP, RNU4ATAC, RUNX2, SERPINH1, SLC26A2, SLC39A13, SMAD4, SMARCAL1, TRAPPC2, TRPV4, WNT1

Gene set: platyspondyly
A flattened vertebral body shape with reduced distance between the vertebral endplates. (Human Phenotype Ontology, HP_0000926)
Link: http://compbio.charite.de/hpoweb/showterm?id=HP:0000926
